Organism: Homo sapiens
Source: Harmonizome dataset Pathway Commons Protein-Protein Interactions
Set type: interacting protein
Association: protein-protein associations from low-throughput or high-throughput protein-protein interaction data
Measurement: association by data aggregation

Genes (15):
- ACTN2 (actinin alpha 2)
- AKAP9 (A-kinase anchoring protein 9)
- ARHGEF11 (Rho guanine nucleotide exchange factor 11)
- ARIH2 (ariadne RBR E3 ubiquitin protein ligase 2)
- CAMK2A (calcium/calmodulin dependent protein kinase II alpha)
- CAMK2B (calcium/calmodulin dependent protein kinase II beta)
- CAMK2D (calcium/calmodulin dependent protein kinase II delta)
- CAMK2G (calcium/calmodulin dependent protein kinase II gamma)
- DLG4 (discs large MAGUK scaffold protein 4)
- GRIN1 (glutamate ionotropic receptor NMDA type subunit 1)
- GRIN2A (glutamate ionotropic receptor NMDA type subunit 2A)
- GRIN2B (glutamate ionotropic receptor NMDA type subunit 2B)
- GRIN2C (glutamate ionotropic receptor NMDA type subunit 2C)
- GRIN2D (glutamate ionotropic receptor NMDA type subunit 2D)
- NEFL (neurofilament light chain)

Gene list: SLC1A6
solute carrier family 1 (high affinity aspartate/glutamate transporter), member 6.  (NCBI Entrez Gene Database, 6511)
Link: http://www.ncbi.nlm.nih.gov/gene/6511
